Organism: Homo sapiens
Source: Harmonizome dataset Achilles Cell Line Gene Essentiality Profiles
Set type: cell line
Association: gene-cell line associations by sensitivity of cell line to gene knockdown
Measurement: relative cell proliferation

Increased fitness (197):
IL17C LEFTY2 SEMA7A B4GALNT4 CASP8 RBBP7 BIRC5 TSSK3 HS6ST1 SMC2 SDK1 MOB4 JOSD1 ENPP6 EFHD1 NRAS OVOL1 PPP4R1 GPR135 CHRD AIPL1 UBE2I ADGRE2 FOXD3 SLC34A3
CPB1 TREML2 MKRN1 SLC19A3 TMEM94 HSPE1-MOB4 TMEM209 RYR2 HNF1A TMEM33 ATCAY DPP8 CEPT1 RGS18 PTGER2 UGT1A1 OPN1LW NXF1 ATM PIM1 BAZ1A POU4F3 TIGD6 TRAIP PC
EPRS1 EXOSC4 ABAT CNDP2 MYO18A TWNK H4C5 SEMA5A PPP3CA ASNS TBP CHID1 SLC16A8 RHOV LRP1B COX7A1 MOCS3 LOC442028 TIMP3 ERG PURA S100A10 MID1 SLC25A40 CBS
CAB39 TTK MDC1 SLC30A7 GJA9-MYCBP PRDX6 TAS2R60 KDM1A CLCA2 AP3D1 IL18R1 PHKB NRTN PDAP1 IGF1R FOXE3 SGPP2 TSLP CITED4 SEC62 LILRP2 USP20 TRIP10 OR1N2 KIF5B
KCNK10 PPIH PLA2G4B TCF3 CYBA PPP2R2A STRN3 PSMB7 SLC5A11 COX4I1 TCEAL1 UGT1A5 GRK5 IL17RC RNF152 GNAQ BRI3 FBH1 FMNL1 NME3 GUCA1A ATF2 REXO2 ATP1A4 ERP44
HLA-E ERBIN QRFPR METRN WWOX COL4A2 KRT85 CHAF1A ATP6V0E1 IL13 NEUROG2 JMJD7-PLA2G4B IGBP1P1 ENPP5 RNF144A RPS4X EMSY GNAI2 GARS1 B3GNT2 HOXC10 CHRNA1 NRIP1 TGFB2 PLS3
LMNB1 ARRB1 RNPS1 MRPS16 MAGI1 POLD1 DPP4 PEX5 MMP8 PAN3 RTEL1-TNFRSF6B ORM1 TEAD2 KRTAP10-5 CHML APOBEC3G SPRED2 BGLAP UBAC2 GSR MAP2K6 ANXA8 LAPTM4A GBX1 MC5R
NOTCH2 ITGA3 NSMCE1 PRKACA PPT2 EPHA5 ESRRA HLA-DRB6 SLC25A20 AGPS KLHL4 TBX4 H2AC6 ZNF222 FKBP1A RYK ZNF382 CCNI INMT PLXNA1 SOX30 GALE

Decreased fitness (185):
DNAJB11, ZNF77, HNRNPU, IL1RAPL2, HHEX, RYBP, RPS29, PPP3CB, EPAS1, TAS2R14, HMSD, CWF19L1, ZNF253, MTMR1, THPO, CTRL, PRB4, TRIM25, ZNF362, TLR5, SLC12A8, ADAM29, RORA, PZP, SGPP1,
BAG4, IL17A, DICER1, ARNT, TRPM2, RHBDL1, ADAM23, ZNF479, IL9R, CBL, UBL4A, PTGES3, STAT5B, KIR2DS5, ZNF92, ADAM17, DAG1, PRSS55, SUPT6H, FUS, PRKCI, PRDM4, SLC25A12, NR2E1, TIRAP,
PPP2R5A, PIP5KL1, HOXB4, BMP2K, PSTPIP2, TMC7, IRF8, ACTN4, PTPN6, RPS6KA3, ETNK1, SLC4A1, RHPN2, ZNF257, TNFRSF13C, RALGAPA1, PHACTR3, ZNF138, ZIM2, ADSS1, POMGNT1, TXNDC17, FZD8, SLC2A5, UCP3,
ZNF680, AKT2, TMEM126B, TBC1D2B, DHX58, SLC26A9, ARHGEF4, PAX8, POLR3G, KCNH8, CBLIF, MMP27, MCM3, TRIM62, FASN, EIF3J, NR3C1, CASP2, RAB5B, CEACAM1, ARCN1, ZNF493, SLC4A5, RCSD1, MELK,
MAP7D1, PTEN, RNF138, CDKN1A, ZRANB1, ZNF45, UBE2F, BRSK1, ADAMDEC1, KIR2DS1, XYLB, ATP6V0C, ZNF729, TOP1, CDH5, PPWD1, MSL2, MLLT1, VPREB1, EHMT2, TTF2, PLCB3, SGK1, TGM5, ZNF554,
RNASE4, NAPG, SPRY4, CLCN1, CLK2, PPIE, IFNA14, FYN, POLE2, USP14, LILRA4, SLC7A1, TIMM8A, CD79A, GZMM, OXSR1, PRCC, CARD14, KAT7, ALG10B, TESK2, CEACAM3, RPRD1A, MAPK13, EFHB,
MTREX, TRIM54, TNPO3, SAP30L, PDCD6IP, ACCS, P3H2, NLN, CLDN8, CHEK1, ITGAV, STIL, ACACB, ABHD16A, ZNF681, OR4D1, NCS1, CYP11A1, GAL3ST4, PIP5K1C, SEC23A, ST6GALNAC2, AADAC, NRBP1, SULT2A1,
ATP11A, FDPS, ZNF324, ZNF737, KARS1, RC3H2, CHN1, RAB31, U2AF2, ARHGAP24

Gene list: 786O
Human renal cell adenocarcinoma cell line, established from a 58 years old caucasian male. (BRENDA Tissue and Enzyme Source Ontology, BTO_0003781)
